Organism: Homo sapiens
Source: Harmonizome dataset Pathway Commons Protein-Protein Interactions
Set type: interacting protein
Association: protein-protein associations from low-throughput or high-throughput protein-protein interaction data
Measurement: association by data aggregation

Genes (74):
PSMC5, PSMD1, ACTR8, ING3, PSMC2, MRGBP, YY1, EPC1, PSMB5, INO80E, ERVK-19, PSMA7, INO80D, ADRM1, MCRS1, PSMA2, PSMC1, PLSCR4, PSMD6, PSMC6, EP400, YEATS4, RUVBL2, PSMD11, INO80C,
ACTR6, DMAP1, EPC2, TFPT, ACTB, PSMD8, HNF4A, EAF1, PSMB6, PSMD3, KAT5, PSMD14, INO80, H4C6, PSMC4, PSMA1, MORF4L1, PSMB1, PSMD4, MORF4L2, RUVBL1, CASTOR3P, H2AX, PSMC3, PSMA5,
ACTL6A, DDB1, PSMD12, INO80B, CSNK2B, UBC, VPS72, MEAF6, TCF3, PSMA6, PSMA4, HECW2, NFRKB, PSMA3, BRD8, UCHL5, SRCAP, ZNHIT1, PSMD13, PSMD2, TRRAP, PSMB4, PSMB2, PSMD7

Gene list: ACTR5
ARP5 actin-related protein 5 homolog (yeast).  (NCBI Entrez Gene Database, 79913)
Link: http://www.ncbi.nlm.nih.gov/gene/79913
